# behavioral response to cocaine

Organism: Canis lupus familiaris
Source: Gene Ontology annotations
Aspect: biological process
Evidence codes: IEA electronic annotation

Any process that results in a change in the behavior of an organism as a result of a cocaine stimulus.

Genes annotated directly (1):
- DRD3 (dopamine receptor D3): involved in, IEA

Identifier: GO:0048148
Synonyms: behavioural response to cocaine
Parent terms: is a adult behavior; part of response to cocaine
